Organism: Mus musculus
Source: MSigDB 2026.2.Mm, GO biological process

Members (6):
Rab34 4933427D14Rik Iqcb1 Usp9x Wdr44 Trim32

Gene list: GOBP_CYTOSOLIC_CILIOGENESIS
cytosolic ciliogenesis
Exact source: GO:0061824
